Gene list: hsa-miR-4799-5p
Species: Homo sapiens
Database: Harmonizome dataset TargetScan Predicted Conserved microRNA Targets
Link: http://www.targetscan.org/cgi-bin/targetscan/vert_70/targetscan.cgi?mirg=hsa-miR-4799-5p
Set type: microRNA
Association: target gene-microRNA associations predicted using conserved miRNA seed sequences
Measurement: association by computational motif search

Genes (739):
ARK2C, HOXD3, GZMK, RAD51AP1, CHUK, KHDRBS2, BKGD, ACVR1C, PGRMC1, ZNF677, CRLS1, TTI2, SYNM, LPP, ZBTB39, VCPIP1, GOSR2, ANKRD52, VIRMA, GK5, SH3KBP1, CCDC73, SAXO1, REV3L, RMI1,
PDE10A, CPD, NLK, LIPH, SPATA13, HEATR6, FAM114A1, PFDN4, RNF185, CFHR5, PRKAA1, ADH6, GALR1, BAHD1, ATAD2B, CLGN, IL18BP, CDYL2, SLC9A8, C2CD4A, C1QL3, LATS1, FZD3, KIDINS220, CCDC91,
MYRIP, ALDH1A3, TRAF6, PIP5K1A, VMP1, INSIG2, FBXW2, CENPE, RBM39, TBC1D4, CBX7, NUP35, SF3B1, CTBP1, NR2C2, ATXN3, KIF18A, TMCC1, IRS1, BRD1, USP31, LYVE1, THAP1, SERBP1, BMI1,
BMP6, SAMD5, ZBTB4, MSANTD2, STK39, CAV2, SMPD3, RFTN2, CARNMT1, BICRA, DAZ2, COMMD3-BMI1, DAZ3, FAM8A1, ITM2A, FBXL18, SPIN4, LEPR, DAZ1, DAZ4, FOXF2, CNIH3, TSNAX, DKK3, MBLAC2,
SLC60A1, ELL2, OSBPL8, TMX3, RPRD1B, TMEFF1, CRPPA, MSANTD3-TMEFF1, CASC3, SLC66A1LP, DCBLD2, NXPH1, CUL3, XPA, XPO4, ADGRL3, KHDC4, NLN, SYNCRIP, RCAN2, GNPNAT1, CPSF2, FAM76B, KIF20B, CNOT1,
ELK3, EPS8, NOVA1, E2F4, VIM, TNFRSF19, MAK16, CYCS, TRIM9, LAPTM4B, MIA3, KGD4, KIF24, PCGF5, SYF2, KMT2C, SEL1L3, CCDC148, KDM4C, PGBD5, TBX2, GGACT, FGF5, RAP1A, GALNT13,
LOX, OSER1, CCDC186, NDST3, ZBTB18, HSPA4, CCNDBP1, BTBD3, RHOA, NHS, DLG2, LZTFL1, ARL3, ZNF516, ARHGAP32, FBXO3, TNFSF11, FABP4, CDC45, KIAA0408, PTPN14, TEP1, SLC2A13, WSB1, BCL11A,
ZNF362, SMAD2, IBTK, CFAP44, ANOS1, GGCX, LUC7L3, SERTAD2, SDK2, CDC73, SNW1, NSL1, RPP30, SPIN1, PHACTR4, MEST, CTNNA1, ASB7, SLC32A1, GNAO1, VAPA, ZNF207, PTGS1, TRRAP, ITGB8,
SDCBP, TTBK2, SOCS7, DNAJC24, STAG1, SUN1, IL10, GNG2, ACVR1, B3GALNT2, SLC6A1, METTL15, SEMA4D, IL11, MTMR2, PRSS53, ATP2C1, KDR, VDAC2, ACADSB, AZIN1, SGPL1, PTGIR, KCNJ6, PLXNA1,
NUMB, ZNF275, SBK1, ZFR, MYSM1, AOX1, TPMT, MDM2, TMEM123, CTXN2, KDM7A, LRP8, HDHD2, PSD3, TBL1XR1, GIN1, APBA2, HNRNPH2, GRPEL2, SEC62, KANSL1, CFAP69, UNC5D, FANCC, SAR1A,
SLBP, PPFIA1, TXLNB, KLHDC10, PJA2, PDGFRA, MTURN, TMEM47, ILF3, OTUB2, CLIP4, TAGLN3, HNRNPA3, SLC7A2, ZCCHC14, INO80, GGPS1, TFAP2A, BICDL1, KLF15, IDE, SP8, MAB21L1, SESTD1, EIF4E3,
MLF1, KLHL29, USP9X, TOR1AIP2, GABPA, HDAC2, DQX1, NR4A2, RB1, SPRY4, C11orf58, BUD23, ABCA12, SLC6A14, CAPRIN1, AICDA, EGR2, ARL8B, DHX15, USP32, MGA, SRI, KANK2, CHN1, NDUFC2,
MXD1, SLC7A1, DCC, SLCO3A1, EFCAB14, SREBF1, RBFOX1, KDM2A, TP53INP1, CNKSR2, BHMT, UBXN2A, PPM1D, ARID4A, SLC2A12, CGGBP1, LY75-CD302, SHISA9, EVI5, CD302, NCEH1, PHRF1, SOX2, TOPORS, LGMN,
EML4, SOAT1, PER2, DUSP4, SMAD9, CLTC, CDC26, ZMYND11, FBXO30, HAUS6, GPCPD1, SAR1B, DCAF10, ZNF654, APPL1, CPNE8, PAX6, CPEB3, ETV3, HIVEP2, CRACD, ZNF384, ADAM9, NUDCD1, USP6,
BCL2L2, GINS2, TRIM52, YTHDF1, SMARCAD1, CSRNP3, PTBP2, TENM3, CERK, TM9SF3, NRXN3, HACE1, HNRNPUL2, NCOA7, ANKLE2, ZKSCAN8, RNF125, TFDP2, CREB5, SOX5, DIPK2B, ZNF148, SAMD12, HIVEP1, ZBTB33,
TOM1L1, RACGAP1, VAPB, ACVR2B, NEDD4L, STAMBP, BBOF1, GRM3, AFAP1L2, CUX2, CRISPLD1, PHF6, ASB11, KBTBD7, KLHL9, TGFA, TMCO1, STEEP1, RASSF8, DNAJB4, NADK2, PRUNE2, TRIM24, ZC2HC1A, PPAT,
ARL6IP5, ST8SIA1, TMBIM6, SSR1, RAPGEF6, PCDH11Y, APPBP2, SMARCC1, EBF3, DNAL1, CLIC4, ZNF608, LYPD6, FOXD3, AKAP19, GRSF1, GPBP1, PUS10, IGF2BP2, CASK, ZDHHC9, SCAI, CTDSPL2, RAB39B, LGI2,
ANK1, INPP5A, PHF8, UACA, NPAS3, EFEMP1, PANK3, RRP1B, RAPGEF2, ELAVL2, LUC7L2, KDM5B, PCYOX1, C1GALT1, SOS1, LYRM2, SLC50A1, TWSG1, KLHL23, RCHY1, ZFPM2, ATMIN, PHOSPHO2-KLHL23, REPIN1, SGK1,
C18orf63, UBE2B, CD207, SLCO4C1, FAT1, PDAP1, CXXC5, SENP6, EMCN, BMP3, UBE2D3, NREP, DNAJA2, C5orf47, AP3B1, THSD4, HNRNPUL1, CNST, ARMC8, ALAD, MINAR1, PTPN20, PBRM1, GPR155, CPEB2,
APOLD1, MTX3, KDM3B, SLC16A1, THAP5, DSC3, MEIS2, FBXO33, SLC6A4, SIRT5, GNB5, DICER1, ADARB1, PPP2CA, BHLHE41, HNRNPU, ANKRD17, HOXA4, CELF2, HIPK2, XRN1, LPAR1, TBC1D20, ARID2, MIP,
PURA, ZMYM2, USP14, WDR26, RERE, KPNA3, CCAR2, UBN2, TMEM135, IPO9, SAMTOR, PHKA2, MCMBP, DIS3, ARHGEF26, TSGA10, LRRC4, CCDC141, SGTB, OSBPL9, VEZT, ASPNAT, CHIC1, PRDM16, EFNA5,
DDX3X, USP45, PDPK1, RBM18, VPS37B, NABP2, STAM2, ENAH, PRKN, DIP2C, RNF144A, CYTH3, RDH10, TSN, MTMR4, HMGB3, REPS2, RYBP, TNKS2, TRERF1, CCNY, TAF9B, CNBP, CAVIN1, ADNP2,
XIAP, MEGF10, HSPA13, STRN, CDC42EP4, TMEM106B, ARL4A, STX16, MTCP1, HABP2, EP400, ZBTB46, DIP2B, BTG1, MCTP2, RNLS, GCH1, IFT70A, RPGRIP1L, ZBTB38, TNC, SLC25A21, MYLK4, LARP4, POLA1,
SYT9, DUSP3, TTC28, DCX, CREG2, IKZF2, EXOC5, TTL, CYP27C1, SLC2A1, EOGT, PDS5A, UBE2QL1, GPR26, ELMOD2, RAB3GAP2, MIER3, PXDN, TOX2, ANP32A, SLC5A3, SMC1A, NCOA3, PDK3, KRAS,
PHKB, CBLL1, SKI, SAMD4B, MTCL3, HIPK1, SLITRK2, ATXN7L1, NKX3-1, NEUROD2, NAPEPLD, ZEB1, USP51, MYO6, ST8SIA3, C11orf87, CUX1, STIM2, TECPR2, LRRTM3, ATP11A, SLC35F1, PLEKHA6, GPR85, AGPAT5,
KCMF1, RASL10B, BUB3, ANTXR2, ARID1B, L2HGDH, N4BP2, SHC3, ZNF618, MTMR3, WDR5B, CIPC, TULP4, C1orf115, SLC12A6, DENND11, NOL4L, RBM8A, MYO10, TPD52, FOXN4, PPM1A, CAMTA1, SFMBT2, OPN5,
UBASH3B, PARVA, RCOR1, KPNA4, ZYG11B, SLC35B4, PCARE, PFKFB2, ZC3H6, DENND1B, MEX3A, TFAP2B, ZBED4, ZBTB44, PHIP, CREBZF, ONECUT2, ARB2A, SLC38A1, SPOCK1, MACC1, NAMPT, DDX6, GABRB3, ATP2B2,
BRWD3, PAPOLG, C3orf70, KIF3B, MAF, PRTG, CNOT6L, PHC3, MRPL30, STX7, KLHL28, CYP1B1, RORA, TMEM87B, PPARGC1A, CCNT2, GGA2, MIEF1, MTDH, ZDHHC21, NUFIP2, METTL8, MYOCD, PHF14, FOXP1,
ABHD13, SLC26A2, CREB1, IKZF1, FRMPD4, DCUN1D5, DCP2, SRRM4, SH3TC2, SMCR8, GDAP2, GAB1, SPRY3, TSC1, OPRK1, BCL2, CLMN, ZNF697, LRRC8C, PTPRD, UBA6, DNM3, NR3C1, ZNF605, SUDS3,
LCLAT1, BTBD9, PEX13, ARFGEF3, ZBTB34, PXMP4, MIB1, LCOR, OLA1, MAP3K2, HOOK3, MON2, ANKRD13C, CLCN5
